Organism: Rattus norvegicus
Source: Rat Genome Database disease ontology annotations
Evidence codes: ISO sequence orthology

Genes annotated directly (2):
- Gcnt2 (glucosaminyl (N-acetyl) transferase 2): ISO from OMIM; ISO from ClinVar PMID:11739194
- Hpcal1 (hippocalcin-like 1): ISO from ClinVar PMID:25741868

Disease: cataract 13 with adult i phenotype
A cataract that has material basis in homozygous or compound heterozygous mutation in the GCNT2 gene on chromosome 6p24.
Identifier: DOID:0110242
Synonyms: adult i blood group phenotype; Adult i Blood Group with Congenital Cataract; ADULT i BLOOD GROUP WITH OR WITHOUT CONGENITAL CATARACT; CTRCT13; GCNT2-RELATED CONDITION
Parent terms: is a autosomal recessive disease; is a cataract
